# tert

Organism: Homo sapiens
Source: Harmonizome dataset GeneRIF Biological Term Annotations
Set type: biological term
Association: gene-biological term associations from literature-supported statements describing functions of genes
Measurement: association by literature curation

telomerase reverse transcriptase. Telomerase is a ribonucleoprotein polymerase that maintains telomere ends by addition of the telomere repeat TTAGGG. The enzyme consists of a protein component with reverse transcriptase activity, encoded by this gene, and an RNA component which serves as a template for the telomere repeat. Telomerase expression plays a role in cellular senescence, as it is normally repressed in postnatal somatic cells resulting in progressive shortening of telomeres. Deregulation of telomerase expression in somatic cells may be involved in oncogenesis. Studies in mouse suggest that telomerase also participates in chromosomal repair, since de novo synthesis of telomere repeats may occur at double-stranded breaks. Alternatively spliced variants encoding different isoforms of telomerase reverse transcriptase have been identified; the full-length sequence of some variants has not been determined. Alternative splicing at this locus is thought to be one mechanism of regulation of telomerase activity. [provided by RefSeq, Jul 2008] (NCBI Entrez Gene Database, 7015)

Genes (73):
ABO, ACD, ALOX15B, ATF7IP, ATR, BIRC5, BRAF, BRCA1, CASP6, CASP7, CCND1, CLPTM1L, CPSF4, CTCF, CTNNB1, DCAF1, DDB1, DKC1, DMRT1, DYRK2, EGFR, ERG, ETV1, GNL3, GSTP1,
HLA-DQA1, ID1, ID3, IDH1, IL6, JAK2, MIR1207, MIR1266, MIR138-1, MIR375, MKI67, MTOR, MUC5B, MYC, NONO, NR5A2, PITX1, POT1, PRKCA, PTPN11, RMRP, RTEL1, RUNX1, RUNX2, RUVBL1,
RUVBL2, SHH, SIRT1, SMAD3, SMARCA2, SMARCA4, SP1, TCF7, TEP1, TERC, TERT, TGFB1, TMSB10, TP53, TP53INP1, TP73, TRRAP, UBE2D3, UBR5, VEGFA, WT1, YWHAZ, ZBTB16
